# mitochondrial RNA metabolic process

Organism: Homo sapiens
Source: Harmonizome dataset GO Biological Process Annotations 2023
Set type: biological process
Association: gene-biological process associations from curated gene annotations
Measurement: association by literature curation

The chemical reactions and pathways involving RNA transcribed from the mitochondrial genome and occurring in the mitochondrion. (Gene Ontology, GO_0000959)

Genes (21):
SLC25A33 EARS2 MTERF4 FASTKD1 MTERF2 MTERF3 FASTKD5 TWNK PNPT1 FASTKD4 MRPL12 FASTKD2 TFB2M FASTK TFB1M TFAM MTERF1 FOXO3 FASTKD3 POLRMT TEFM

Link: http://amigo.geneontology.org/amigo/term/GO_0000959
